Set: MP:0004527 abnormal outer hair cell stereociliary bundle morphology
Species: Mus musculus
Database: Enrichr library MGI Mammalian Phenotype 2017
Set type: genes associated with a phenotype

Genes (27):
Adgrv1, Atp2b2, Atp8b1, Bbs1, Casp3, Cdh23, Clrn1, Gfi1, Gpsm2, Grxcr1, Ildr1, Lhfpl5, Mif, Msrb3, Myo7a, Pax8, Pls1, Pou4f3, Ptprq, Rdx, Strc, Tmc1, Tmprss3, Tshr, Ush1c,
Ush1g, Whrn
